Partial agenesis of corpus callosum
Homo sapiens, Enrichr library Rare Diseases AutoRIF ARCHS4 Predictions

Set type: genes associated with a disease
Resource: https://amp.pharm.mssm.edu/geneshot/

Genes (200):
ABR, ARHGEF11, PLCB2, KIAA0513, PTPRE, WIPF1, EFHD2, TECPR2, MXD1, SPI1, ATP6V1B2, CD4, ABTB1, PPM1M, GAS7, RNF149, SORL1, SIGLEC9, SEC14L1, STX11, TGOLN2, RASSF5, NCF2, FCGR2C, PLEKHO2,
BACH1, NOD2, P2RY13, MX2, TBC1D2B, CXCR1, IL6R, PPP1R9B, GRK2, PIK3R5, NCF1, LCP1, TLR8, TRAPPC10, FCGR3A, TLR6, BCL6, XPO6, LILRB2, TFE3, LITAF, SIRPB2, AP5B1, SIGLEC14, SIRPA,
FGR, LILRA6, CXCR2, ADGRE2, CYBB, IL17RA, PREX1, NCKAP1L, SLC6A6, IQSEC1, IGF2R, ITM2B, CTSS, ARHGAP26, MAP3K3, CLEC12A, GLT1D1, MCL1, ACTR2, CPPED1, TRANK1, ISY1-RAB43, NCF1B, PRKCD, LYN,
SBNO2, EHBP1L1, CD14, PSAP, OSCAR, CD300LB, ELF4, MYO1F, EVI2B, SSH2, HLA-B, CSF2RB, KLF13, FPR1, NIBAN1, RNF213, CLEC4E, TMEM127, NOTCH2, RASSF2, GLIPR2, ITGAM, DDX17, CYTH4, SECTM1,
DENND4B, VASP, ALOX5, APOBEC3A, CFP, TLN1, NBEAL2, ARHGEF2, PBX2, IL10RA, LRRK2, AOAH, LILRA1, OGFRL1, PHC2, ARHGAP30, DDX60L, PTPRJ, EMILIN2, STAT6, MGAT1, C5AR1, ACSL1, PPP1R18, DENND5A,
SIRPB1, ADGRE5, PARP14, LRRC25, ADAM8, MPEG1, LILRB3, N4BP1, SUN2, DOCK2, NPL, APOBR, DOCK8, HCK, ARRB2, TLR1, NAMPT, GRB2, SLC12A6, NADK, SIGLEC5, MNDA, PLBD1, THEMIS2, PTPRC,
AC018755.18, RXRA, PTK2B, MEGF9, ITGAX, CHST11, TREM1, CLEC7A, CYTH1, WAS, SLC43A2, HCLS1, ARAP1, ZDHHC18, TCIRG1, SLC15A3, GNAI2, HLA-E, FMNL1, HRH2, GMIP, FGL2, NLRC4, CHST15, SMAP2,
VNN2, NFAM1, TRAPPC14, PILRA, STAT2, PICALM, TEP1, AQP9, HK3, FPR2, PPP3R1, TNFRSF1B, CCR1, MYO9B, VSIR, SLC11A1, PTAFR, STK10, TRIM25, FKBP15, TYMP, CEACAM3, PLXNC1, LAPTM5, TNFRSF10C
